Organism: Homo sapiens
Source: miEAA, miRTarBase mature

microRNAs (22):
hsa-miR-6884-5p, hsa-miR-124-3p, hsa-miR-3188, hsa-miR-203a-3p, hsa-miR-6876-5p, hsa-miR-605-3p, hsa-miR-3975, hsa-miR-5582-5p, hsa-miR-218-5p, hsa-miR-4476, hsa-miR-4316, hsa-miR-873-5p, hsa-miR-485-5p, hsa-miR-3664-3p, hsa-miR-3609, hsa-miR-548t-5p, hsa-miR-548ah-5p, hsa-miR-2467-5p, hsa-miR-320e, hsa-miR-548az-5p, hsa-miR-3133, hsa-miR-4511

microRNA set: DGAT2
